Organism: Homo sapiens
Source: Enrichr library Rummagene transcription factors
Set type: gene sets mined from supplementary tables of open-access papers
Resource: https://rummagene.com/

Genes (24):
RCBTB2, PCDH9, EGFL8, TVP23C, IQSEC2, TVP23B, B3GALT6, DVL3, TBX1, VPS13A, CLN8, MRM1, HARS2, TVP23C-CDRT4, PANK4, CERT1, TRIM66, DDX3X, SLC19A2, LARS2, BRD2, SAMHD1, UBE2T, BLM

Gene list: PMC8948168-mmc3.xlsx-MNNG-HOS Vs Ago-Unnamed 1 TBX5
Study: PMC8948168
